Structure: abdominal neuroblast NB5-3
Species: Drosophila melanogaster
Database: Alliance of Genome Resources curated wild-type expression
Description: Any neuroblast NB5-3 (FBbt:00001390) that is part of some abdominal segment (FBbt:00000021).
Identifier: FBbt:00003604
Synonyms: A1-A8 neuroblast 5; A1-A8 neuroblast NB5-3; abdominal neuroblast 5; abdominal neuroblast NB5-3; abdominal ventro-lateral neuroblast; neuroblast 5 of abdominal segment
Parent terms: is a neuroblast NB5-3; is a abdominal neuroblast

Genes expressed here (4):
- hkb (huckebein): (first instar larval stage, in situ reporter) PMID:23633511
- gsb (gooseberry): (first instar larval stage, in situ reporter) PMID:23633511
- gsb-n (gooseberry-neuro): (first instar larval stage, in situ reporter) PMID:23633511
- dpn (deadpan): (first instar larval stage, immunohistochemistry) PMID:23633511
